Glycogenosis, Type IC
Mus musculus, PathWhiz, Enrichment Map gene sets

Identifier: PW121894
Note: members projected from human orthologs

Genes (18):
- Slc25a18 (solute carrier family 25 (mitochondrial carrier), member 18)
- Tpi1 (triosephosphate isomerase 1)
- Galm (galactose mutarotase)
- Gpi1 (glucose-6-phosphate isomerase 1)
- Bpgm (2,3-bisphosphoglycerate mutase)
- Eno1b (enolase 1B, retrotransposed)
- Slc2a13 (solute carrier family 2 (facilitated glucose transporter), member 13)
- Gapdhs (glyceraldehyde-3-phosphate dehydrogenase, spermatogenic)
- Pank4 (pantothenate kinase 4)
- Mdh2 (malate dehydrogenase 2, NAD (mitochondrial))
- G6pc3 (glucose 6 phosphatase, catalytic, 3)
- Aldob (aldolase B, fructose-bisphosphate)
- Fbp2 (fructose bisphosphatase 2)
- Pck2 (phosphoenolpyruvate carboxykinase 2 (mitochondrial))
- Cad (carbamoyl-phosphate synthetase 2, aspartate transcarbamylase, and dihydroorotase)
- Hk1 (hexokinase 1)
- Mpc1 (mitochondrial pyruvate carrier 1)
- Pgam1 (phosphoglycerate mutase 1)
